maintenance of cell polarity
Dictyostelium discoideum, Gene Ontology annotations

The maintenance of established anisotropic intracellular organization or cell growth patterns.

Identifier: GO:0030011
Parent terms: is a establishment or maintenance of cell polarity
Aspect: biological process
Evidence codes: IGI genetic interaction; IMP mutant phenotype

Genes annotated directly (4):
- myoF (class I myosin): involved in, IMP PMID:12953059
- pikA (phosphatidylinositol-4,5-diphosphate 3-kinase): involved in, IGI with pikB PMID:11389841
- pikB (phosphatidylinositol-4,5-diphosphate 3-kinase): involved in, IGI with pikA PMID:11389841
- pkbA (AKT family protein kinase): involved in, IMP (part of cellular response to cAMP) PMID:11389841
